hypogonadotropic hypogonadism 14 with or without anosmia
Danio rerio, Alliance of Genome Resources disease annotations

A hypogonadotropic hypogonadism that has material basis in heterozygous mutation in the WDR11 gene on chromosome 10q26.

Identifier: DOID:0090087
Synonyms: HH14
Parent terms: is a autosomal dominant disease; is a hypogonadotropic hypogonadism; is a Olfaction Disorders
Evidence codes: IEA electronic annotation

Associated genes (1):
- wdr11 (WD repeat domain 11): implicated via orthology, IEA based on WDR11 (Hsa)
